GO term: small nuclear ribonucleoprotein complex
Species: Danio rerio
Database: Gene Ontology annotations
Description: A ribonucleoprotein complex that contains at least one RNA of the small nuclear RNA (snRNA) class and as well as its associated proteins. These are typically named after the snRNA(s) they contain, e.g. U1 snRNP, U4/U6 snRNP, or 7SK snRNP. Many, of these complexes become part of the spliceosome involved in splicing of nuclear mRNAs. Others are involved in regulation of transcription elongation or 3'-end processing of replication-dependent histone pre-mRNAs.
Identifier: GO:0030532
Synonyms: small nuclear ribonucleoprotein; snRNP
Parent terms: is a Sm-like protein family complex; is a nuclear protein-containing complex; is a ribonucleoprotein complex
Child terms with annotated genes: spliceosomal snRNP complex (25)
Aspect: cellular component
Evidence codes: IEA electronic annotation

Genes annotated directly: part of, IEA (4):
- snrpa1 (small nuclear ribonucleoprotein polypeptide A')
- snrpg (small nuclear ribonucleoprotein polypeptide G)
- snrnp200 (small nuclear ribonucleoprotein 200 (U5))
- snrpd2 (small nuclear ribonucleoprotein D2 polypeptide)

Further genes annotated to more specific terms (22):
lsm7 prpf39 sf3b1 snrpc prpf31 prpf18 luc7l rbmx2 sf3b3 sart3 cfap410 prpf6 snrpe si:dkeyp-104f11.2 prpf8 lsm3 snrpb2 tssc4 si:ch211-114c17.1 lsm8 sf3b4 lsm6
